Organism: Rattus norvegicus
Source: Alliance of Genome Resources disease annotations
Evidence codes: IEA electronic annotation; IEP expression pattern; IMP mutant phenotype

Associated genes (111):
- Slc25a4 (solute carrier family 25 member 4): implicated via orthology, IEA based on PET9 (Sce), SLC25A4 (Hsa)
- Nmnat2 (nicotinamide nucleotide adenylyltransferase 2): marker, IEP PMID:22449973
- Igf1r (insulin-like growth factor 1 receptor): marker via orthology, IEA based on IGF1R (Hsa)
- Cox6b1 (cytochrome c oxidase subunit 6B1): implicated via orthology, IEA based on COX12 (Sce)
- Slc25a5-ps11 (solute carrier family 25 member 5, pseudogene 11): implicated via orthology, IEA based on PET9 (Sce)
- Tnni3 (troponin I3, cardiac type): implicated via orthology, IEA based on TNNI3 (Hsa)
- Ahr (aryl hydrocarbon receptor): implicated, IMP PMID:19889059
- Ctsm (cathepsin M): implicated via orthology, IEA based on CTSL (Hsa)
- Ankrd1 (ankyrin repeat domain 1): implicated via orthology, IEA based on ANKRD1 (Hsa)
- Slc25a5 (solute carrier family 25 member 5): implicated via orthology, IEA based on PET9 (Sce)
- Edn1 (endothelin 1): marker, IEP PMID:19000375
- Csrp3 (cysteine and glycine rich protein 3): implicated via orthology, IEA based on CSRP3 (Hsa), Csrp3 (Mmu)
- Mypn (myopalladin): implicated via orthology, IEA based on MYPN (Hsa)
- Cyp1a1 (cytochrome P450, family 1, subfamily a, polypeptide 1): marker, IEP PMID:19889059; IEP PMID:24247421
- Cyp2e1 (cytochrome P450, family 2, subfamily e, polypeptide 1): marker, IEP PMID:19889059
- Cd36 (CD36 molecule): marker, IEP PMID:19189074
- Cav3 (caveolin 3): implicated via orthology, IEA based on Cav3 (Mmu)
- Ucn (urocortin): marker via orthology, IEA based on UCN (Hsa)
- Cacnb2 (calcium voltage-gated channel auxiliary subunit beta 2): implicated via orthology, IEA based on CACNB2 (Hsa)
- Cts8l1 (cathepsin 8-like 1): implicated via orthology, IEA based on CTSL (Hsa)
- Cts7l1 (cathepsin 7 like 1): implicated via orthology, IEA based on CTSL (Hsa)
- Ace (angiotensin I converting enzyme): implicated via orthology, IEA based on ACE (Hsa)
- Acta1 (actin, alpha 1, skeletal muscle): implicated via orthology, IEA based on Act57B (Dme)
- Adm (adrenomedullin): marker, IEP PMID:17355819
- Map3k7 (mitogen activated protein kinase kinase kinase 7): marker via orthology, IEA based on MAP3K7 (Hsa)
- Lamp2 (lysosome associated membrane protein 2): implicated, IMP (Lamp2<em1>) PMID:29720683; IMP PMID:29720683 | implicated via orthology, IEA based on LAMP2 (Hsa)
- Lztr1 (leucine zipper like post translational regulator 1): implicated via orthology, IEA based on LZTR1 (Hsa)
- Tnnc1 (troponin C1, slow skeletal and cardiac type): implicated via orthology, IEA based on TNNC1 (Hsa)
- Slc25a5-ps9 (solute carrier family 25 member 5, pseudogene 9): implicated via orthology, IEA based on PET9 (Sce)
- Actg1 (actin, gamma 1): implicated via orthology, IEA based on Act57B (Dme)
- Cma1 (chymase 1): implicated via orthology, IEA based on CMA1 (Hsa)
- Mybpc3 (myosin binding protein C3): implicated via orthology, IEA based on MYBPC3 (Hsa)
- Cyp4f4 (cytochrome P450, family 4, subfamily f, polypeptide 4): marker, IEP PMID:19889059
- Nras (NRAS proto-oncogene, GTPase): implicated via orthology, IEA based on Ras85D (Dme)
- LOC120101567 (NADH dehydrogenase [ubiquinone] 1 alpha subcomplex subunit 7-like): implicated via orthology, IEA based on ndufa7 (Dre)
- Fhl1 (four and a half LIM domains 1): marker via orthology, IEA based on FHL1 (Hsa)
- Klhl41 (kelch-like family member 41): marker via orthology, IEA based on KLHL41 (Hsa)
- Igf1 (insulin-like growth factor 1): marker via orthology, IEA based on IGF1 (Hsa)
- Dnmt1 (DNA methyltransferase 1): marker via orthology, IEA based on DNMT1 (Hsa)
- Cyp4f5 (cytochrome P450, family 4, subfamily f, polypeptide 5): marker, IEP PMID:19889059
- Mir451a (microRNA 451a): marker via orthology, IEA based on MIR451A (Hsa)
- Ighe (immunoglobulin heavy constant epsilon): marker via orthology, IEA based on IGHE (Hsa)
- Wdr1 (WD repeat domain 1): implicated via orthology, IEA based on AIP1 (Sce)
- Becn1 (beclin 1): marker via orthology, IEA based on BECN1 (Hsa)
- Hras (HRas proto-oncogene, GTPase): implicated via orthology, IEA based on Ras85D (Dme)
- Ctsj (cathepsin J): implicated via orthology, IEA based on CTSL (Hsa)
- Cacna1c (calcium voltage-gated channel subunit alpha1 C): implicated via orthology, IEA based on CACNA1C (Hsa)
- Myh7 (myosin heavy chain 7): implicated via orthology, IEA based on MYH7 (Hsa)
- Mmp9 (matrix metallopeptidase 9): marker via orthology, IEA based on MMP9 (Hsa)
- Sco1 (synthesis of cytochrome C oxidase 1): implicated via orthology, IEA based on SCO1 (Sce)
- Ctsll3 (cathepsin L-like 3): implicated via orthology, IEA based on CTSL (Hsa)
- Cox6b2 (cytochrome c oxidase subunit 6B2): implicated via orthology, IEA based on COX12 (Sce)
- Orai2 (ORAI calcium release-activated calcium modulator 2): implicated via orthology, IEA based on Orai (Dme)
- Capn2 (calpain 2): marker, IEP PMID:25820375
- Trmt5 (tRNA methyltransferase 5): implicated via orthology, IEA based on TRM5 (Sce)
- LOC120103152 (cytochrome c oxidase subunit 6B1-like): implicated via orthology, IEA based on COX12 (Sce)
- Orai1 (ORAI calcium release-activated calcium modulator 1): implicated via orthology, IEA based on Orai (Dme)
- Mmp1 (matrix metallopeptidase 1): implicated via orthology, IEA based on MMP1 (Hsa)
- Cs (citrate synthase): implicated via orthology, IEA based on CS (Hsa)
- Cts8 (cathepsin 8): implicated via orthology, IEA based on CTSL (Hsa)
- Cts7l2 (cathepsin 7 like 2): implicated via orthology, IEA based on CTSL (Hsa)
- Kras (KRAS proto-oncogene, GTPase): implicated via orthology, IEA based on Ras85D (Dme)
- Retn (resistin): implicated via orthology, IEA based on RETN (Hsa)
- Ctsq (cathepsin Q): implicated via orthology, IEA based on CTSL (Hsa)
- Htr2b (5-hydroxytryptamine receptor 2B): implicated via orthology, IEA based on Htr2b (Mmu)
- Mmp1b (matrix metallopeptidase 1b (interstitial collagenase)): implicated via orthology, IEA based on MMP1 (Hsa)
- Tnnt2 (troponin T2, cardiac type): implicated via orthology, IEA based on TNNT2 (Hsa), tnnt2a (Dre)
- Timp2 (TIMP metallopeptidase inhibitor 2): marker via orthology, IEA based on TIMP2 (Hsa)
- Ace2 (angiotensin converting enzyme 2): marker via orthology, IEA based on ACE2 (Hsa)
- Orai3 (ORAI calcium release-activated calcium modulator 3): implicated via orthology, IEA based on Orai (Dme)
- Agt (angiotensinogen): implicated via orthology, IEA based on AGT (Hsa)
- Cyp1b1 (cytochrome P450, family 1, subfamily b, polypeptide 1): marker, IEP PMID:19889059
- Actb (actin, beta): implicated via orthology, IEA based on Act57B (Dme)
- Ndufs2 (NADH:ubiquinone oxidoreductase core subunit S2): implicated via orthology, IEA based on NDUFS2 (Hsa)
- Pepd (peptidase D): implicated via orthology, IEA based on Pepd (Mmu)
- Hrasl1 (HRas proto-oncogene, GTPase like 1): implicated via orthology, IEA based on Ras85D (Dme)
- Ctsl (cathepsin L): implicated via orthology, IEA based on CTSL (Hsa)
- Myh7b (myosin heavy chain 7B): implicated, IMP (Myh7b<em1Blar>) PMID:32207065; IMP PMID:32207065 | implicated via orthology, IEA based on MYH7B (Hsa)
- Ctsr (cathepsin R): implicated via orthology, IEA based on CTSL (Hsa)
- Cts7 (cathepsin 7): implicated via orthology, IEA based on CTSL (Hsa)
- Icam1 (intercellular adhesion molecule 1): marker, IEP PMID:20601373
- Xirp1 (xin actin-binding repeat containing 1): implicated via orthology, IEA based on Xirp1 (Mmu)
- Mmp2 (matrix metallopeptidase 2): marker via orthology, IEA based on MMP2 (Hsa)
- Mtpn (myotrophin): implicated via orthology, IEA based on Mtpn (Mmu)
- Ephx2 (epoxide hydrolase 2): marker, IEP PMID:19889059
- Ctf1 (cardiotrophin 1): marker, IEP PMID:24247421
- Ctsml1 (cathepsin M like 1): implicated via orthology, IEA based on CTSL (Hsa)
- Dsp (desmoplakin): marker via orthology, IEA based on DSP (Hsa)
- Cox15 (cytochrome c oxidase assembly factor COX15): implicated via orthology, IEA based on COX15 (Hsa)
- Stim2 (stromal interaction molecule 2): implicated via orthology, IEA based on Stim (Dme)
- Hmox1 (heme oxygenase 1): marker, IEP PMID:19889059
- Ctsql1 (cathepsin Q like 1): implicated via orthology, IEA based on CTSL (Hsa)
- Pkd1 (polycystin 1, transient receptor potential channel interacting): implicated via orthology, IEA based on Pkd1 (Mmu)
- Jph2 (junctophilin 2): marker, IEP PMID:20576937
- Stim1 (stromal interaction molecule 1): implicated via orthology, IEA based on Stim (Dme)
- Tymp (thymidine phosphorylase): implicated via orthology, IEA based on SCO1 (Sce), SCO2 (Hsa)
- Nppb (natriuretic peptide B): marker, IEP PMID:19889059; IEP PMID:24247421
- Gtpbp3 (GTP binding protein 3): implicated via orthology, IEA based on gtpbp3 (Dre)
- Casp3 (caspase 3): marker, IEP PMID:18192848
- Ptpn11 (protein tyrosine phosphatase, non-receptor type 11): implicated via orthology, IEA based on Ptpn11 (Mmu)
- Sdhd (succinate dehydrogenase complex subunit D): implicated via orthology, IEA based on SDH4 (Sce)
- LOC102552318 (actin-like): implicated via orthology, IEA based on Act57B (Dme)
- Cav1 (caveolin 1): implicated via orthology, IEA based on Cav1 (Mmu)
- Vcl (vinculin): implicated via orthology, IEA based on VCL (Hsa)
- Map1lc3a (microtubule-associated protein 1 light chain 3 alpha): marker via orthology, IEA based on MAP1LC3A (Hsa)
- Bcl2 (BCL2, apoptosis regulator): marker via orthology, IEA based on BCL2 (Hsa) | marker, IEP PMID:25820375
- Nppa (natriuretic peptide A): marker, IEP PMID:25820375; IEP PMID:19889059; IEP PMID:24247421
- Actg1l1 (actin, gamma 1 like 1): implicated via orthology, IEA based on Act57B (Dme)
- Adgrl4 (adhesion G protein-coupled receptor L4): marker via orthology, IEA based on ADGRL4 (Hsa)
- Slc25a31 (solute carrier family 25 member 31): implicated via orthology, IEA based on PET9 (Sce)
- Actbl2 (actin, beta-like 2): implicated via orthology, IEA based on Act57B (Dme)

Further genes annotated to more specific terms (32):
- Myl9 (myosin light chain 9)
- Actc1 (actin, alpha, cardiac muscle 1)
- Myh15 (myosin, heavy chain 15)
- Calm3 (calmodulin 3)
- Myh6 (myosin heavy chain 6)
- Tpm1 (tropomyosin 1)
- Nexn (nexilin (F actin binding protein))
- Elac2 (elaC ribonuclease Z 2)
- Tcap (titin-cap)
- Acad9 (acyl-CoA dehydrogenase family, member 9)
- Pln (phospholamban)
- Prkag2 (protein kinase AMP-activated non-catalytic subunit gamma 2)
- Coa6 (cytochrome c oxidase assembly factor 6)
- Corin (corin, serine peptidase)
- Myl10 (myosin light chain 10)
- Flnc (filamin C)
- Myh4 (myosin heavy chain 4)
- Myl7 (myosin light chain 7)
- Coa5 (cytochrome C oxidase assembly factor 5)
- Fnip1 (folliculin interacting protein 1)
- Trim63 (tripartite motif containing 63)
- Fhod3 (formin homology 2 domain containing 3)
- Myl2 (myosin light chain 2)
- Myoz2 (myozenin 2)
- Myo6 (myosin VI)
- Ttn (titin)
- Myh13 (myosin heavy chain 13)
- Myl3 (myosin light chain 3)
- Alpk3 (alpha-kinase 3)
- Myl11 (myosin light chain 11)
- Klhl24 (kelch-like family member 24)
- Myh3 (myosin heavy chain 3)

Disease: hypertrophic cardiomyopathy
An intrinsic cardiomyopathy that is characterized by abnormal thickening (hypertrophy) of the heart without any obvious cause.
Identifier: DOID:11984
Synonyms: hypertrophic cardiomyopathies; hypertrophic obstructive cardiomyopathies; hypertrophic obstructive cardiomyopathy
Parent terms: is a intrinsic cardiomyopathy; is a subvalvular aortic stenosis
Child terms with annotated genes: COX deficiency, infantile mitochondrial myopathy (4); immunodeficiency 93 (1); familial hypertrophic cardiomyopathy (43); infantile hypertrophic cardiomyopathy (1); nuclear type mitochondrial complex I deficiency 20 (1)
